congenital myopathy 1A
Mus musculus, Rat Genome Database disease ontology annotations

A congenital myopathy that is characterized by muscle weakness primarily affecting the proximal muscles of the lower limbs beginning in infancy or early childhood, although later onset of symptoms has been reported and that has material basis in heterozygous mutation in the ryanodine receptor-1 gene (RYR1) on chromosome 19q13. Heterozygous mutation in the RYR1 gene also causes susceptibility to malignant hyperthermia-1 (MHS1), patients with CMYP1A are at risk for MHS. Biallelic mutations in the RYR1 gene cause autosomal recessive CMYP1B, which shows overlapping features, but is typically more severe.

Identifier: DOID:3529
Synonyms: autosomal dominant congenital myopathy 1A; CCD; CCO; central core disease; central core disease of muscle; central core diseases
Parent terms: is a autosomal dominant disease; is a autosomal recessive disease; is a congenital myopathy
Evidence codes: IAGP association of genotype and phenotype; ISO sequence orthology

Genes annotated directly (7):
- Actn2 (actinin alpha 2): ISO from ClinVar PMID:25741868
- Atp13a4 (ATPase type 13A4): ISO from ClinVar PMID:25741868
- Cyb5r3 (cytochrome b5 reductase 3): ISO from ClinVar PMID:11159544
- Mefv (Mediterranean fever): ISO from ClinVar PMID:25741868
- Myh7 (myosin, heavy polypeptide 7, cardiac muscle, beta): ISO from ClinVar PMID:15358028
- Pole (polymerase (DNA directed), epsilon): ISO from ClinVar PMID:24033266
- Ryr1 (ryanodine receptor 1, skeletal muscle): IAGP from MouseDO; ISO from ClinVar PMID:10051009; ISO from CTD PMID:14570802; 3 more | susceptibility, ISO from OMIM
